microRNA set: Adrenal Glands
Species: Mus musculus
Database: miEAA, miRWalk Organs mature

microRNAs (4):
- mmu-miR-101a-3p
- mmu-miR-142a-3p
- mmu-miR-433-3p
- mmu-miR-96-5p
